# basolateral protein secretion (GO:0110010)

Organism: Drosophila melanogaster
Source: FlyEnrichr library GO Biological Process GeneRIF
Set type: genes linked to the term through PubMed papers that mention both

Genes (14):
Irk2, didum, Pvf1, Rab5, hh, Pvr, Rip11, Rab11, Grasp65, Rab4, Irk1, Exo84, Pvf3, Ncc69
